Organism: Bos taurus
Source: Gene Ontology annotations
Aspect: molecular function
Evidence codes: IBA biological aspect of ancestor; IEA electronic annotation; ISS sequence or structural similarity

Genes annotated directly (4):
- ENO4 (enolase 4): enables, IEA; IBA
- ENO3 (enolase 3): enables, IEA; ISS; IBA
- ENO1 (enolase 1): enables, IEA; ISS; IBA
- ENO2 (enolase 2): enables, IEA

GO term: phosphopyruvate hydratase activity
Catalysis of the reaction: 2-phospho-D-glycerate = phosphoenolpyruvate + H2O.
Identifier: GO:0004634
Synonyms: 2-phospho-D-glycerate-hydrolase activity
Parent terms: is a hydro-lyase activity
